# Gamma-tubulin small complex (G-TUSC)

Organism: Drosophila melanogaster
Source: FlyBase gene groups

Members (4):
Grip84, gammaTub23C, Grip91, gammaTub37C

Identifier: FBgg0001768
Parent terms: subgroup of Gamma-tubulin complexes (G-TUC)
